# endocrine pancreas development

Organism: Sus scrofa
Source: Gene Ontology annotations
Aspect: biological process
Evidence codes: IBA biological aspect of ancestor; IEA electronic annotation; ISS sequence or structural similarity

The process whose specific outcome is the progression of the endocrine pancreas over time, from its formation to the mature structure. The endocrine pancreas is made up of islet cells that produce insulin, glucagon and somatostatin.

Genes annotated directly (2):
- HNF1B (HNF1 homeobox B): involved in, ISS
- RFX6 (regulatory factor X6): involved in, IBA; IEA

Genes annotated directly: involved in, IEA (5):
PDX1, EIF2AK3, RFX3, NEUROD1, FOXA2

Further genes annotated to more specific terms (9):
- ARX (aristaless related homeobox)
- BMP6 (bone morphogenetic protein 6)
- CDH2 (cadherin 2)
- CDK6 (cyclin dependent kinase 6)
- DLL1 (delta like canonical Notch ligand 1)
- INSM1 (INSM transcriptional repressor 1)
- MNX1 (motor neuron and pancreas homeobox 1)
- PAX4 (paired box 4)
- PAX6 (paired box 6)

Identifier: GO:0031018
Parent terms: is a animal gross anatomical part developmental process; part of pancreas development; part of endocrine system development
Child terms with annotated genes: type B pancreatic cell differentiation (10); pancreatic A cell differentiation (4); pancreatic D cell differentiation (1); pancreatic epsilon cell differentiation (1)
